Streptococcus pneumoniae TIGR4: curated Gene Ontology annotations
Source: UniProt-GOA
Evidence codes: EXP inferred from experiment; IC inferred by curator; IDA direct assay; IMP mutant phenotype; IPI physical interaction; ISS sequence or structural similarity; NAS non-traceable author statement

alpha-glucan biosynthetic process (biological process, GO:0030979)
- spuA (Pullulanase A): involved in, IDA PMID:20497336; involved in, IDA PMID:21565699

carbohydrate import across plasma membrane (biological process, GO:0098704)
- SP_0092 (Carbohydrate ABC transporter substrate-binding protein): involved in, NAS PMID:28045395; involved in, NAS PMID:28994793

fatty acid biosynthetic process (biological process, GO:0006633)
- walR (Transcriptional regulatory protein WalR): involved in, IMP PMID:15774879; involved in, IMP PMID:27610104

glycerol metabolic process (biological process, GO:0006071)
- glpK (Glycerol kinase): involved in, ISS

glycolytic process (biological process, GO:0006096)
- gap (Glyceraldehyde-3-phosphate dehydrogenase): involved in, ISS PMID:15288930

maltodextrin transmembrane transport (biological process, GO:0042956)
- malX (Maltooligosaccharide ABC transporter solute-binding lipoprotein): involved in, IMP PMID:20497336

negative regulation of DNA-templated transcription (biological process, GO:0045892)
- walR: involved in, IDA (has input UniProtKB:A0A0H2UNJ1) PMID:27610104

negative regulation of phosphate metabolic process (biological process, GO:0045936)
- phoU (Phosphate-specific transport system accessory protein PhoU homolog): involved in, ISS

negative regulation of phosphate transmembrane transport (biological process, GO:2000186)
- phoU: involved in, ISS

protein O-linked glycosylation (biological process, GO:0006493)
- gtfA (UDP-N-acetylglucosamine--peptide N-acetylglucosaminyltransferase GtfA subunit): involved in, IDA PMID:24936067

protein homotetramerization (biological process, GO:0051289)
- SP_0092: involved in, IDA PMID:28045395; involved in, IDA PMID:28994793

protein homotrimerization (biological process, GO:0070207)
- SP_0092: involved in, IDA PMID:28045395; involved in, IDA PMID:28994793

single-species biofilm formation (biological process, GO:0044010)
- psrP (Pneumococcal serine-rich repeat protein): involved in, IDA PMID:20714350

symbiont-mediated perturbation of host defense response (biological process, GO:0052031)
- psrP: involved in, IMP PMID:16861665

ATP-binding cassette (ABC) transporter complex, substrate-binding subunit-containing (cellular component, GO:0055052)
- SP_0092: part of, NAS PMID:28994793; part of, NAS PMID:28045395
- malX: part of, IC PMID:20497336

Gram-positive-bacterium-type cell wall (cellular component, GO:0009275)
- psrP: located in, IDA PMID:19627498

cell surface (cellular component, GO:0009986)
- zmpB (Zinc metalloprotease ZmpB): part of, IDA PMID:10792723
- eno (Enolase): located in, EXP PMID:11442827; located in, EXP PMID:12435062
- spuA: located in, ISS
- comGC (Competence protein ComGC): located in, ISS
- psrP: located in, EXP PMID:19627498

cytoplasm (cellular component, GO:0005737)
- walR: located in, ISS
- dnaN (Beta sliding clamp): located in, ISS
- eno: located in, EXP PMID:11442827; located in, EXP PMID:12435062
- phoU: located in, ISS

cytosol (cellular component, GO:0005829)
- walR: located in, IDA PMID:27610104

external side of cell wall (cellular component, GO:0010339)
- SP_0092: located in, NAS PMID:28994793

extracellular region (cellular component, GO:0005576)
- pcsB (Peptidoglycan hydrolase PcsB): located in, EXP PMID:21474534
- ply (Pneumolysin): located in, EXP PMID:28456649
- comGC: located in, EXP PMID:24550320

membrane (cellular component, GO:0016020)
- walR: located in, IDA PMID:27610104

pilus (cellular component, GO:0009289)
- comGC: located in, ISS

plasma membrane (cellular component, GO:0005886)
- pcsB: located in, ISS
- malX: located in, IC PMID:20497336
- gtfA: located in, ISS
- comGC: located in, ISS

protein N-acetylglucosaminyltransferase complex (cellular component, GO:0017122)
- gtfA: part of, IDA PMID:24936067
- gtfB (UDP-N-acetylglucosamine--peptide N-acetylglucosaminyltransferase stabilizing protein GtfB): part of, IDA PMID:28246170

3'-5' DNA helicase activity (molecular function, GO:0043138)
- recG (ATP-dependent DNA helicase RecG): enables, ISS

3-phosphoshikimate 1-carboxyvinyltransferase activity (molecular function, GO:0003866)
- aroA (3-phosphoshikimate 1-carboxyvinyltransferase): enables, EXP PMID:10601870

ATP hydrolysis activity (molecular function, GO:0016887)
- recG: enables, ISS

FMN binding (molecular function, GO:0010181)
- aroC (Chorismate synthase): enables, IDA PMID:14656434

NAD binding (molecular function, GO:0051287)
- gap: enables, ISS PMID:15288930

UDP-glucosyltransferase activity (molecular function, GO:0035251)
- gtf3 (Glucosyltransferase 3): enables, IDA PMID:21653318

aldehyde dehydrogenase (NAD+) activity (molecular function, GO:0004029)
- adhE (Aldehyde-alcohol dehydrogenase): enables, ISS

amylopectin binding (molecular function, GO:2001066)
- spuA: enables, IDA PMID:17187076

beta-ketoacyl-acyl-carrier-protein synthase III activity (molecular function, GO:0033818)
- fabH (Beta-ketoacyl-[acyl-carrier-protein] synthase III): enables, EXP PMID:11375394

calcium ion binding (molecular function, GO:0005509)
- spuA: enables, IDA PMID:21565699

cis-regulatory region sequence-specific DNA binding (molecular function, GO:0000987)
- walR: enables, IDA PMID:27610104

dextranase activity (molecular function, GO:0033904)
- spuA: NOT enables, IDA PMID:20497336

ethanol dehydrogenase (NAD+) activity (molecular function, GO:0120542)
- adhE: enables, ISS

glyceraldehyde-3-phosphate dehydrogenase (NAD+) (phosphorylating) activity (molecular function, GO:0004365)
- gap: enables, ISS PMID:15288930

glycerol kinase activity (molecular function, GO:0004370)
- glpK: enables, ISS

glycogen binding (molecular function, GO:2001069)
- spuA: enables, IDA PMID:17187076

guanine phosphoribosyltransferase activity (molecular function, GO:0052657)
- hpt (Hypoxanthine-guanine phosphoribosyltransferase): enables, ISS

hyaluronate lyase activity (molecular function, GO:0030340)
- SP_0314 (Hyaluronate lyase): enables, EXP PMID:10716923; enables, EXP PMID:8112843

hypoxanthine phosphoribosyltransferase activity (molecular function, GO:0004422)
- hpt: enables, ISS

identical protein binding (molecular function, GO:0042802)
- lacF-1 (PTS system lactose-specific EIIA component): enables, IPI with UniProtKB:A0A0H2UNP1 PMID:19098921
- scpB (Segregation and condensation protein B): enables, IPI with UniProtKB:Q97NX6 PMID:19098921
- groES (Co-chaperonin GroES): enables, IPI with UniProtKB:Q97NV3 PMID:19098921
- pyrF (Orotidine 5'-phosphate decarboxylase): enables, IPI with UniProtKB:P0CB75 PMID:19098921

limit dextrinase activity (molecular function, GO:0010303)
- spuA: enables, IDA PMID:20497336; enables, IDA PMID:21565699

maltodextrin transmembrane transporter activity (molecular function, GO:0042958)
- malX: enables, IC PMID:20497336

maltoheptaose binding (molecular function, GO:2001071)
- malX: enables, IDA PMID:20497336

maltose binding (molecular function, GO:1901982)
- malX: NOT enables, IDA PMID:20497336

peptidoglycan glycosyltransferase activity (molecular function, GO:0008955)
- ponA (Penicillin-binding protein 1A): enables, ISS

phosphopyruvate hydratase activity (molecular function, GO:0004634)
- eno: enables, EXP PMID:12435062; enables, EXP PMID:11442827

polysaccharide binding (molecular function, GO:0030247)
- spuA: enables, IDA PMID:17187076; enables, IDA PMID:21565699

protein N-acetylglucosaminyltransferase activity (molecular function, GO:0016262)
- gtfA: enables, IDA PMID:24936067

protein binding (molecular function, GO:0005515)
- rex (Redox-sensing transcriptional repressor Rex): enables, IPI with UniProtKB:P0A4S9 PMID:19098921; enables, IPI with UniProtKB:Q97NV3 PMID:19098921; enables, IPI with UniProtKB:Q97SE5 PMID:19098921
- rpoY (DNA-directed RNA polymerase subunit epsilon): enables, IPI with UniProtKB:A0A0H2UN16 PMID:23267104
- SP_1731 (Threonine/serine exporter-like N-terminal domain-containing protein): enables, IPI with UniProtKB:O03978 PMID:27103053
- SP_1748 (CRM domain-containing protein): enables, IPI with UniProtKB:Q97QJ3 PMID:23267104
- mapZ (Mid-cell-anchored protein Z): enables, IPI with UniProtKB:A0A0H2UNW4 PMID:23267104
- SP_1956 (Bacteriocin-associated integral membrane protein): enables, IPI with UniProtKB:A0A0H2UPK7 PMID:23267104
- SP_1232 (Pantothenic acid transporter pant): enables, IPI with UniProtKB:A0A0H2UNW5 PMID:23267104
- SP_0482 (UPF0397 protein SP_0482): enables, IPI with UniProtKB:Q97RW5 PMID:23267104
- SP_1465 (BS_ykrK family protein): enables, IPI with UniProtKB:A0A0H2US45 PMID:23267104
- SP_0627 (Peptidase, M42 (Glutamyl aminopeptidase) family): enables, IPI with UniProtKB:A0A0H2UQX6 PMID:23267104
- groEL (Chaperonin GroEL): enables, IPI with UniProtKB:P63544 PMID:19098921; enables, IPI with UniProtKB:Q97NV3 PMID:19098921
- SP_1877 (Tyrosine recombinase XerD-like): enables, IPI with UniProtKB:P67049 PMID:19098921; enables, IPI with UniProtKB:Q97NV3 PMID:19098921; enables, IPI with UniProtKB:Q97QV8 PMID:19098921
- SP_1851 (Thioesterase domain-containing protein): enables, IPI with UniProtKB:Q97NE3 PMID:23267104
- rsfS (Ribosomal silencing factor RsfS): enables, IPI with UniProtKB:Q97NX8 PMID:23267104
- SP_1944 (tRNA threonylcarbamoyladenosine biosynthesis protein TsaE): enables, IPI with UniProtKB:P66444 PMID:23267104
- SP_1111 (DUF2179 domain-containing protein): enables, IPI with UniProtKB:A0A0H2UR23 PMID:23267104
- ffh (Signal recognition particle protein): enables, IPI with UniProtKB:Q97NV6 PMID:23267104
- malR (HTH-type transcriptional regulator MalR): enables, IPI with UniProtKB:P05382 PMID:19098921; enables, IPI with UniProtKB:P95830 PMID:19098921; enables, IPI with UniProtKB:Q97NV3 PMID:19098921
- SP_0102 (Glycosyltransferase 2-like domain-containing protein): enables, IPI with UniProtKB:A0A0H2UN08 PMID:23267104
- murD (UDP-N-acetylmuramoylalanine--D-glutamate ligase): enables, IPI with UniProtKB:A0A0H2URL1 PMID:23267104
- acpS (Holo-[acyl-carrier-protein] synthase): enables, IPI with UniProtKB:P95830 PMID:19098921; enables, IPI with UniProtKB:Q97NV3 PMID:19098921; enables, IPI with UniProtKB:Q97S73 PMID:19098921
- nusB (Transcription antitermination protein NusB): enables, IPI with UniProtKB:A0A0H2UPA1 PMID:23267104
- dltC (D-alanyl carrier protein): enables, IPI with UniProtKB:P67266 PMID:23267104
- SP_1668 (Integral membrane protein): enables, IPI with UniProtKB:A0A0H2UPY2 PMID:23267104
- infC (Translation initiation factor IF-3): enables, IPI with UniProtKB:Q97NV3 PMID:19098921; enables, IPI with UniProtKB:Q97S73 PMID:19098921; enables, IPI with UniProtKB:Q97SE5 PMID:19098921
- SP_1608 (FAD dependent oxidoreductase domain-containing protein): enables, IPI with UniProtKB:A0A0H2UP05 PMID:23267104
- gatB (Aspartyl/glutamyl-tRNA(Asn/Gln) amidotransferase subunit B): enables, IPI with UniProtKB:P63544 PMID:19098921; enables, IPI with UniProtKB:Q97NV3 PMID:19098921; enables, IPI with UniProtKB:Q97QS2 PMID:19098921
- lacF-1: enables, IPI with UniProtKB:Q97NV3 PMID:19098921; enables, IPI with UniProtKB:Q97Q68 PMID:19098921; enables, IPI with UniProtKB:Q97SE5 PMID:19098921
- SP_1280 (Uncharacterized protein): enables, IPI with UniProtKB:A0A0H2UNW3 PMID:23267104; enables, IPI with UniProtKB:A0A0H2USB7 PMID:23267104
- pyrR (Bifunctional protein PyrR): enables, IPI with UniProtKB:A0A0H2UPY3 PMID:19098921; enables, IPI with UniProtKB:P63544 PMID:19098921; enables, IPI with UniProtKB:P95830 PMID:19098921
- gpsA (Glycerol-3-phosphate dehydrogenase [NAD(P)+]): enables, IPI with UniProtKB:Q97QD1 PMID:23267104
- SP_1112 (DegV domain-containing protein SP_1112): enables, IPI with UniProtKB:A0A0H2UPN3 PMID:23267104
- sodA (Superoxide dismutase [Mn]): enables, IPI with UniProtKB:Q97NV3 PMID:19098921; enables, IPI with UniProtKB:Q97NX6 PMID:19098921; enables, IPI with UniProtKB:Q97SE5 PMID:19098921
- SP_1428 (CHY-type domain-containing protein): enables, IPI with UniProtKB:A0A0H2UP25 PMID:23267104
- SP_0563 (Aldose 1-epimerase): enables, IPI with UniProtKB:A0A0H2UNG3 PMID:23267104
- asnS (Asparagine--tRNA ligase): enables, IPI with UniProtKB:Q97NV3 PMID:19098921; enables, IPI with UniProtKB:Q97QS2 PMID:19098921; enables, IPI with UniProtKB:Q97SE5 PMID:19098921
- thrS (Threonine--tRNA ligase): enables, IPI with UniProtKB:Q97NV3 PMID:19098921
- dacA (Diadenylate cyclase): enables, IPI with UniProtKB:A0A0H2UQY5 PMID:23267104
- SP_0770 (ABC transporter domain-containing protein): enables, IPI with UniProtKB:A0A0H2UQP0 PMID:23267104
- SP_1233 (Niacin transporter NiaX): enables, IPI with UniProtKB:A0A0H2URA2 PMID:23267104
- smc (Chromosome partition protein Smc): enables, IPI with UniProtKB:Q97SR4 PMID:23267104
- SP_1505 (Transport protein): enables, IPI with UniProtKB:A0A0H2UN91 PMID:23267104
- nadK (NAD kinase): enables, IPI with UniProtKB:Q97PW7 PMID:23267104
- sulA (Dihydropteroate synthase): enables, IPI with UniProtKB:P0A4T1 PMID:19098921; enables, IPI with UniProtKB:Q97NV3 PMID:19098921; enables, IPI with UniProtKB:A0A0H2UPV6 PMID:23267104
- metAA (Homoserine O-acetyltransferase): enables, IPI with UniProtKB:A0A0H2UN55 PMID:23267104
- scrK (Fructokinase): enables, IPI with UniProtKB:A0A0H2UPE1 PMID:23267104
- SP_0434 (General stress protein, Gls24 family): enables, IPI with UniProtKB:A0A0H2US22 PMID:23267104
- SP_0673 (Cystathionine beta-lyase): enables, IPI with UniProtKB:A0A0H2UQ34 PMID:23267104
- udk (Uridine kinase): enables, IPI with UniProtKB:P15057 PMID:27103053
- SP_0100 (Transcription regulator PadR N-terminal domain-containing protein): enables, IPI with UniProtKB:Q97PM9 PMID:23267104
- SP_1473 (UPF0291 protein SP_1473): enables, IPI with UniProtKB:P65779 PMID:23267104; enables, IPI with UniProtKB:Q97PR7 PMID:23267104
- SP_0562 (Hemerythrin HHE cation binding domain subfamily): enables, IPI with UniProtKB:A0A0H2UQB7 PMID:23267104
- SP_0974 (Protein-export membrane protein SecG): enables, IPI with UniProtKB:A0A0H2UNG1 PMID:23267104
- aroD (3-dehydroquinate dehydratase): enables, IPI with UniProtKB:P0CB75 PMID:19098921; enables, IPI with UniProtKB:P63544 PMID:19098921; enables, IPI with UniProtKB:P95830 PMID:19098921
- SP_0033 (CoA-binding domain-containing protein): enables, IPI with UniProtKB:A0A0H2UNM1 PMID:23267104
- codY (Global transcriptional regulator CodY): enables, IPI with UniProtKB:A0A0H2UNS2 PMID:23267104
- SP_2144 (Twin-arginine translocation pathway signal): enables, IPI with UniProtKB:A0A0H2UQJ4 PMID:23267104
- sulD (Bifunctional folate synthesis protein): enables, IPI with UniProtKB:Q97NV3 PMID:19098921
- SP_1746 (bis(5'-nucleosyl)-tetraphosphatase (symmetrical)): enables, IPI with UniProtKB:A0A0H2US62 PMID:23267104
- SP_1606 (Glycosyltransferase 2-like domain-containing protein): enables, IPI with UniProtKB:A0A0H2UQU4 PMID:23267104; enables, IPI with UniProtKB:O03978 PMID:27103053
- SP_0561 (DUF1858 domain-containing protein): enables, IPI with UniProtKB:A0A0H2UQD6 PMID:23267104
- tmk (Thymidylate kinase): enables, IPI with UniProtKB:Q97P99 PMID:23267104
- SP_2202 (PF06257 family protein): enables, IPI with UniProtKB:A0A0H2US55 PMID:23267104
- SP_0443 (DhaL domain-containing protein): enables, IPI with UniProtKB:Q97PM1 PMID:23267104
- scpB: enables, IPI with UniProtKB:A0A0H2UPY3 PMID:19098921; enables, IPI with UniProtKB:P0A4J6 PMID:19098921; enables, IPI with UniProtKB:P63588 PMID:19098921
- SP_1459 (Amino acid ABC transporter): enables, IPI with UniProtKB:A0A0H2UPF2 PMID:23267104
- lysS (Lysine--tRNA ligase): enables, IPI with UniProtKB:Q97NV3 PMID:19098921; enables, IPI with UniProtKB:Q97QS2 PMID:19098921; enables, IPI with UniProtKB:Q97SE5 PMID:19098921
- thyA (Thymidylate synthase): enables, IPI with UniProtKB:P0A4S9 PMID:19098921; enables, IPI with UniProtKB:Q97NV3 PMID:19098921; enables, IPI with UniProtKB:Q97SE5 PMID:19098921
- SP_1478 (NADP-dependent oxidoreductase domain-containing protein): enables, IPI with UniProtKB:A0A0H2UQV8 PMID:23267104
- purN (Phosphoribosylglycinamide formyltransferase): enables, IPI with UniProtKB:A0A0H2UNY0 PMID:23267104
- SP_0305 (PTS EIIB type-3 domain-containing protein): enables, IPI with UniProtKB:A0A0H2UNU9 PMID:23267104
- SP_0859 (Permease): enables, IPI with UniProtKB:Q97QT7 PMID:23267104
- SP_0655 (Cation/H+ exchanger transmembrane domain-containing protein): enables, IPI with UniProtKB:A0A0H2UQL5 PMID:23267104
- reoM (Peptidoglycan synthesis regulatory protein ReoM): enables, IPI with UniProtKB:A0A0H2UN86 PMID:23267104
- dapB (4-hydroxy-tetrahydrodipicolinate reductase): enables, IPI with UniProtKB:A0A0H2UR43 PMID:23267104
- ftsY (Signal recognition particle receptor FtsY): enables, IPI with UniProtKB:A0A0H2URR3 PMID:23267104
- eno: enables, IPI with UniProtKB:P65887 PMID:19098921; enables, IPI with UniProtKB:P65946 PMID:19098921; enables, IPI with UniProtKB:P95830 PMID:19098921
- gatC (Glutamyl-tRNA(Gln) amidotransferase subunit C): enables, IPI with UniProtKB:A0A0H2UNP1 PMID:19098921; enables, IPI with UniProtKB:A0A0H2UPY3 PMID:19098921; enables, IPI with UniProtKB:P0A2W6 PMID:19098921
- SP_2094 (Peptidase S54 rhomboid domain-containing protein): enables, IPI with UniProtKB:A0A0H2UQN3 PMID:23267104
- SP_2128 (Transketolase N-terminal domain-containing protein): enables, IPI with UniProtKB:A0A0H2URF8 PMID:23267104
- accB (Biotin carboxyl carrier protein of acetyl-CoA carboxylase): enables, IPI with UniProtKB:A0A0H2UPA7 PMID:23267104
- gatA (Glutamyl-tRNA(Gln) amidotransferase subunit A): enables, IPI with UniProtKB:P0CB75 PMID:19098921; enables, IPI with UniProtKB:Q97NV3 PMID:19098921; enables, IPI with UniProtKB:Q97NX5 PMID:19098921
- ptsH (Phosphocarrier protein HPr): enables, IPI with UniProtKB:A0A0H2UPA3 PMID:23267104
- aroA: enables, IPI with UniProtKB:Q97NV3 PMID:19098921; enables, IPI with UniProtKB:Q97QS2 PMID:19098921; enables, IPI with UniProtKB:Q97SE5 PMID:19098921
- dhfR (Dihydrofolate reductase): enables, IPI with UniProtKB:Q97SJ0 PMID:23267104
- SP_1597 (Uncharacterized protein): enables, IPI with UniProtKB:P63895 PMID:23267104
- xerS (Tyrosine recombinase XerS): enables, IPI with UniProtKB:P0A4T1 PMID:19098921; enables, IPI with UniProtKB:P63544 PMID:19098921; enables, IPI with UniProtKB:Q97NV3 PMID:19098921
- SP_0158 (Putative NrdI-like protein): enables, IPI with UniProtKB:A0A0H2UNE9 PMID:23267104
- SP_1910 (tRNA-binding domain-containing protein): enables, IPI with UniProtKB:A0A0H2UQF6 PMID:23267104
- SP_0029 (Adenylosuccinate lyase): enables, IPI with UniProtKB:Q97R80 PMID:23267104
- SP_0184 (Uncharacterized protein): enables, IPI with UniProtKB:A0A0H2UQZ2 PMID:23267104; enables, IPI with UniProtKB:A0A0H2URZ0 PMID:23267104
- SP_0500 (Conserved domain protein): enables, IPI with UniProtKB:A0A0H2UNC2 PMID:23267104
- uppS (Isoprenyl transferase): enables, IPI with UniProtKB:A0A0H2UNP1 PMID:19098921; enables, IPI with UniProtKB:P0A2W6 PMID:19098921; enables, IPI with UniProtKB:P0A4T1 PMID:19098921
- SP_0629 (D-alanyl-D-alanine carboxypeptidase-like core domain-containing protein): enables, IPI with UniProtKB:A0A0H2UQI3 PMID:23267104
- SP_0376 (DNA-binding response regulator): enables, IPI with UniProtKB:Q8KY51 PMID:19040630
- SP_1288 (UPF0122 protein SP_1288): enables, IPI with UniProtKB:A0A0H2URH3 PMID:23267104; enables, IPI with UniProtKB:Q97NF1 PMID:23267104
- dapA (4-hydroxy-tetrahydrodipicolinate synthase): enables, IPI with UniProtKB:Q97NV3 PMID:19098921; enables, IPI with UniProtKB:Q97SE5 PMID:19098921
- SP_0127 (Gcp-like domain-containing protein): enables, IPI with UniProtKB:A0A0H2UMY4 PMID:23267104
- SP_2048 (Competence protein ComGF): enables, IPI with UniProtKB:A0A0H2UNK7 PMID:23267104
- ctsR (Transcriptional regulator CtsR): enables, IPI with UniProtKB:A0A0H2US72 PMID:23267104
- SP_0841 (Methyltransferase small domain-containing protein): enables, IPI with UniProtKB:A0A0H2URQ1 PMID:23267104
- SP_1069 (ABC transporter substrate-binding protein): enables, IPI with UniProtKB:P05382 PMID:23267104
- SP_2008 (Preprotein translocase, SecE subunit): enables, IPI with UniProtKB:A0A0H2UNJ6 PMID:23267104
- SP_0947 (UPF0346 protein SP_0947): enables, IPI with UniProtKB:A0A0H2UMS9 PMID:23267104
- gltX (Glutamate--tRNA ligase): enables, IPI with UniProtKB:Q97QS2 PMID:19098921
- tmcAL (tRNA(Met) cytidine acetate ligase): enables, IPI with UniProtKB:Q97R91 PMID:23267104
- SP_1262 (IS1167, transposase): enables, IPI with UniProtKB:P67330 PMID:23267104
- dnaJ (Chaperone protein DnaJ): enables, IPI with UniProtKB:P0A2W6 PMID:19098921; enables, IPI with UniProtKB:P0A4T1 PMID:19098921; enables, IPI with UniProtKB:P41354 PMID:19098921
- SP_1536 (Methyltransferase small domain-containing protein): enables, IPI with UniProtKB:A0A0H2UMZ1 PMID:23267104
- nth (Endonuclease III): enables, IPI with UniProtKB:A0A0H2URZ6 PMID:23267104
- tadA (tRNA-specific adenosine deaminase): enables, IPI with UniProtKB:A0A0H2UQS7 PMID:23267104
- argS (Arginine--tRNA ligase): enables, IPI with UniProtKB:Q97NV3 PMID:19098921; enables, IPI with UniProtKB:Q97SE5 PMID:19098921
- SP_0373 (THUMP domain-containing protein): enables, IPI with UniProtKB:A0A0H2UPV5 PMID:23267104
- SP_0652 (rRNA methylase): enables, IPI with UniProtKB:A0A0H2URQ2 PMID:23267104
- SP_0460 (IS1167, transposase): enables, IPI with UniProtKB:A0A0H2UMW1 PMID:23267104
- SP_0409 (Carboxymuconolactone decarboxylase-like domain-containing protein): enables, IPI with UniProtKB:A0A0H2URR7 PMID:23267104
- rplL (Large ribosomal subunit protein bL12): enables, IPI with UniProtKB:Q37995 PMID:27103053
- rsmG (Ribosomal RNA small subunit methyltransferase G): enables, IPI with UniProtKB:A0A0H2URP5 PMID:23267104
- SP_2000 (DNA-binding response regulator): enables, IPI with UniProtKB:A0A0H2UN91 PMID:23267104
- groES: enables, IPI with UniProtKB:A0A0H2UNP1 PMID:19098921; enables, IPI with UniProtKB:A0A0H2UPY3 PMID:19098921; enables, IPI with UniProtKB:P05382 PMID:19098921
- SP_0782 (Transcriptional coactivator p15 (PC4) C-terminal domain-containing protein): enables, IPI with UniProtKB:A0A0H2UNJ7 PMID:23267104
- ruvB (Holliday junction branch migration complex subunit RuvB): enables, IPI with UniProtKB:Q38002 PMID:27103053
- cps4G (Capsular polysaccharide biosynthesis protein Cps4G): enables, IPI with UniProtKB:Q97T03 PMID:23267104
- pyrDA (Probable dihydroorotate dehydrogenase A (fumarate)): enables, IPI with UniProtKB:P65946 PMID:19098921; enables, IPI with UniProtKB:Q97SE7 PMID:19098921
- dnaX (DNA-directed DNA polymerase): enables, IPI with UniProtKB:A0A0H2UPC2 PMID:23267104
- tyrS (Tyrosine--tRNA ligase): enables, IPI with UniProtKB:A0A0H2URF0 PMID:23267104
- truB (tRNA pseudouridine synthase B): enables, IPI with UniProtKB:A0A0H2URH9 PMID:23267104
- mrnC (Mini-ribonuclease 3): enables, IPI with UniProtKB:A0A0H2UMT9 PMID:23267104
- lemA (LemA protein): enables, IPI with UniProtKB:A0A0H2UP74 PMID:23267104
- pyrF: enables, IPI with UniProtKB:P63588 PMID:19098921; enables, IPI with UniProtKB:P65887 PMID:19098921; enables, IPI with UniProtKB:Q97NV3 PMID:19098921
- mutX (8-oxo-dGTP diphosphatase): enables, IPI with UniProtKB:P95830 PMID:19098921; enables, IPI with UniProtKB:Q97NV3 PMID:19098921; enables, IPI with UniProtKB:Q97S73 PMID:19098921
- purA (Adenylosuccinate synthetase): enables, IPI with UniProtKB:P0CB75 PMID:19098921; enables, IPI with UniProtKB:P95830 PMID:19098921; enables, IPI with UniProtKB:Q97NV3 PMID:19098921
- SP_0822 (Uncharacterized protein): enables, IPI with UniProtKB:A0A0H2UR62 PMID:23267104
- SP_0260 (Prolyl-tRNA synthetase): enables, IPI with UniProtKB:Q97SX1 PMID:23267104
- SP_1103 (Uncharacterized protein): enables, IPI with UniProtKB:P65946 PMID:19098921; enables, IPI with UniProtKB:Q97NV3 PMID:19098921; enables, IPI with UniProtKB:Q97NX6 PMID:19098921
- SP_1873 (Putative membrane protein insertion efficiency factor): enables, IPI with UniProtKB:Q97P97 PMID:23267104
- SP_1751 (Transporter, CorA family): enables, IPI with UniProtKB:O03978 PMID:27103053
- SP_1213 (Conserved domain protein): enables, IPI with UniProtKB:A0A0H2UMV2 PMID:23267104; enables, IPI with UniProtKB:Q38011 PMID:27103053
- scpA (Segregation and condensation protein A): enables, IPI with UniProtKB:P0CB75 PMID:19098921; enables, IPI with UniProtKB:Q97NV3 PMID:19098921; enables, IPI with UniProtKB:Q97NX6 PMID:19098921
- SP_1987 (ABC transporter domain-containing protein): enables, IPI with UniProtKB:A0A0H2UP89 PMID:23267104
- adk (Adenylate kinase): enables, IPI with UniProtKB:Q97NV3 PMID:19098921; enables, IPI with UniProtKB:Q97NX6 PMID:19098921; enables, IPI with UniProtKB:Q97SE5 PMID:19098921
- apt (Adenine phosphoribosyltransferase): enables, IPI with UniProtKB:P0A335 PMID:19098921; enables, IPI with UniProtKB:P63588 PMID:19098921; enables, IPI with UniProtKB:P65946 PMID:19098921
- nrdR (Transcriptional repressor NrdR): enables, IPI with UniProtKB:Q37990 PMID:27103053
- SP_1781 (Ribosomal RNA small subunit methyltransferase E): enables, IPI with UniProtKB:A0A0H2UQ73 PMID:23267104
- SP_0792 (Thoeris anti-defense 2-like domain-containing protein): enables, IPI with UniProtKB:A0A0H2UPM2 PMID:23267104
- SP_2209 (Xaa-Pro dipeptidase): enables, IPI with UniProtKB:A0A0H2UQB7 PMID:23267104
- purM (Phosphoribosylformylglycinamidine cyclo-ligase): enables, IPI with UniProtKB:A0A0H2UNI9 PMID:23267104
- SP_0412 (ManO): enables, IPI with UniProtKB:Q97TA2 PMID:23267104
- grpE (Protein GrpE): enables, IPI with UniProtKB:P0A2W6 PMID:19098921; enables, IPI with UniProtKB:P41354 PMID:19098921; enables, IPI with UniProtKB:P63544 PMID:19098921
- mecA (Adapter protein MecA): enables, IPI with UniProtKB:A0A0H2UNP1 PMID:19098921; enables, IPI with UniProtKB:P63544 PMID:19098921; enables, IPI with UniProtKB:Q97NV3 PMID:19098921
- murI (Glutamate racemase): enables, IPI with UniProtKB:Q37995 PMID:27103053
- SP_1740 (Endoribonuclease YoeB): enables, IPI with UniProtKB:Q97QD1 PMID:23267104
- pepF (Oligoendopeptidase F): enables, IPI with UniProtKB:Q38003 PMID:27103053; enables, IPI with UniProtKB:Q38010 PMID:27103053
- SP_1785 (DUF3013 domain-containing protein): enables, IPI with UniProtKB:Q97RU8 PMID:23267104
- rpsP (Small ribosomal subunit protein bS16): enables, IPI with UniProtKB:A0A0H2URN5 PMID:23267104
- SP_1535 (UPF0213 protein SP_1535): enables, IPI with UniProtKB:Q97PW7 PMID:23267104
- SP_0767 (Transcriptional regulator): enables, IPI with UniProtKB:P65582 PMID:23267104
- galM (Aldose 1-epimerase): enables, IPI with UniProtKB:A0A0H2UQB9 PMID:23267104
- SP_1102 (Nucleoid-associated protein SP_1102): enables, IPI with UniProtKB:P63957 PMID:23267104
- murT (Lipid II isoglutaminyl synthase (glutamine-hydrolyzing) subunit MurT): enables, IPI with UniProtKB:A0A0H2UQQ5 PMID:23267104
- miaA (tRNA dimethylallyltransferase): enables, IPI with UniProtKB:Q97SA4 PMID:23267104
- SP_0371 (UPF0398 protein SP_0371): enables, IPI with UniProtKB:Q54801 PMID:23267104
- SP_0099 (DUF1700 domain-containing protein): enables, IPI with UniProtKB:Q97T34 PMID:23267104
- SP_1879 (Phosphoesterase): enables, IPI with UniProtKB:Q97QD4 PMID:23267104
- psrP: enables, IPI with UniProtKB:P13645 PMID:19627498
- trhO (tRNA uridine(34) hydroxylase): enables, IPI with UniProtKB:A0A0H2UQB1 PMID:23267104
- pyrE (Orotate phosphoribosyltransferase): enables, IPI with UniProtKB:Q97SE5 PMID:19098921
- SP_1903 (Nucleoside triphosphate/diphosphate phosphatase): enables, IPI with UniProtKB:A0A0H2UQC2 PMID:23267104

protein homodimerization activity (molecular function, GO:0042803)
- SP_0092: enables, IDA PMID:28045395; enables, IDA PMID:28994793
- phoU: enables, ISS

pullulan binding (molecular function, GO:2001067)
- spuA: enables, IDA PMID:17187076

pullulanase activity (molecular function, GO:0051060)
- spuA: enables, IDA PMID:20497336; enables, IDA PMID:21565699

serine-type D-Ala-D-Ala carboxypeptidase activity (molecular function, GO:0009002)
- ponA: enables, ISS

type II site-specific deoxyribonuclease activity (molecular function, GO:0009036)
- dpnC (Type II methyl-directed restriction enzyme DpnI): enables, EXP PMID:2844782

zinc ion binding (molecular function, GO:0008270)
- SP_0092: enables, IDA PMID:28045395; enables, IDA PMID:28994793
